GO term: astrocyte projection
Species: Rattus norvegicus
Database: Gene Ontology annotations
Description: A prolongation or process extending from the soma of an astrocyte and wrapping around neurons.
Identifier: GO:0097449
Synonyms: astrocyte process
Parent terms: is a glial cell projection
Child terms with annotated genes: astrocyte end-foot (12)
Aspect: cellular component
Evidence codes: IDA direct assay; IEA electronic annotation; ISO sequence orthology

Genes annotated directly (18):
- Gfap (glial fibrillary acidic protein): located in, IDA PMID:12368262; IEA; ISO
- Ezr (ezrin): located in, IDA PMID:21753079
- Pink1 (PTEN induced kinase 1): located in, IEA; ISO
- Kcnj10 (potassium inwardly-rectifying channel, subfamily J, member 10): located in, IDA PMID:20833221; ISO
- Grm2 (glutamate metabotropic receptor 2): located in, IDA (part of cerebral cortex; adjacent to synapse) PMID:28392297; IEA
- Tslp (thymic stromal lymphopoietin): located in, IDA PMID:24668732
- Atp1b2 (ATPase Na+/K+ transporting subunit beta 2): located in, ISO
- Dmd (dystrophin): located in, IDA PMID:10411999
- Slc12a2 (solute carrier family 12 member 2): located in, ISO
- Grm3 (glutamate metabotropic receptor 3): located in, IDA PMID:21753079; IDA (part of cerebral cortex; adjacent to synapse) PMID:28392297; IEA
- Mt3 (metallothionein 3): located in, IDA PMID:9001723
- Slc1a2 (solute carrier family 1 member 2): located in, IDA (part of neocortex; part of astrocyte) PMID:9334410; ISO
- Syt4 (synaptotagmin 4): located in, IDA (part of hippocampal formation) PMID:15197251; IEA; ISO
- Slc7a11 (solute carrier family 7 member 11): located in, ISO
- Gjb2 (gap junction protein, beta 2): located in, IDA PMID:11169992
- Grm5 (glutamate metabotropic receptor 5): located in, IDA PMID:21753079
- Kcnk2 (potassium two pore domain channel subfamily K member 2): located in, IDA PMID:25062759; ISO
- App (amyloid beta precursor protein): located in, IDA PMID:8097074

Further genes annotated to more specific terms (9):
Adcy10 Adgrg1 Aqp4 Clcn2 Eif2s1 Hepacam Mlc1 Slc17a8 Slc2a13
